Organism: Gallus gallus
Source: miEAA, GO Annotations indirect mature

microRNAs (1):
gga-miR-2131-5p

microRNA set: positive regulation of guanylate cyclase activity (GO:0031284)
